Organism: Homo sapiens
Source: Harmonizome dataset DisGeNET Gene-Disease Associations
Set type: disease
Association: gene-disease associations curated from genetic association studies
Measurement: genetic association by data aggregation from genome-wide association and other genetic association studies

Genes (8):
TSC2, TSC1, CRH, UPB1, STXBP1, POMC, HSD17B4, PAFAH1B1

Gene set: Symptomatic Infantile Spasms
Link: https://www.disgenet.org/browser/0/1/0/C0393699
